# PMC11732233-mmc1.pdf-142-NANOG_NANOG

Organism: Homo sapiens
Source: Harmonizome dataset Rummagene Transcription Factor Associations 2026
Set type: transcription factor
Association: gene-transcription factor associations from automated text-mining of biomedical literature
Measurement: association by text-mining

Genes (51):
AARS1, ACRV1, ADA, ANGEL2, APOBR, BBS10, C1QL1, CA7, CASQ1, CAST, CCDC85B, CDC14B, CHST1, CLEC4M, COLGALT2, CROCC, CSRNP2, DNAJA3, DPY19L4, DUSP6, EIF3D, ELP5, FSCN3, GSK3B, GTF3C2,
IQCB1, KDM4A, KLHDC2, LAIR2, LEPROT, LST1, MAP1LC3B, MECOM, MTMR14, NAGLU, NCOA6, NOL3, NPR3, PI4K2A, PTGER1, PTH2R, RAB40B, RAD51B, RALBP1, RHOT1, RNASEH2B, SF3B5, SRSF11, TMCO1, USP16,
WDR91

Study: PMC11732233
